Organism: Homo sapiens
Source: miEAA, NPInter mature

microRNAs (23):
hsa-miR-103a-2-5p, hsa-miR-1197, hsa-miR-1224-3p, hsa-miR-130a-3p, hsa-miR-15b-5p, hsa-miR-16-1-3p, hsa-miR-195-3p, hsa-miR-202-3p, hsa-miR-2113, hsa-miR-218-1-3p, hsa-miR-23a-3p, hsa-miR-23b-3p, hsa-miR-3122, hsa-miR-3131, hsa-miR-329-3p, hsa-miR-362-5p, hsa-miR-424-5p, hsa-miR-497-3p, hsa-miR-503-3p, hsa-miR-506-3p, hsa-miR-578, hsa-miR-611, hsa-miR-634

microRNA set: NARF
